GO term: locomotion
Species: Canis lupus familiaris
Database: Gene Ontology annotations
Description: Self-propelled movement of a cell or organism from one location to another.
Identifier: GO:0040011
Parent terms: is a biological_process
Child terms with annotated genes: swimming (1); taxis (190); multicellular organismal locomotion (1)
Aspect: biological process
Evidence codes: IBA biological aspect of ancestor; IEA electronic annotation

Genes annotated directly (4):
- WDR1 (WD repeat domain 1): involved in, IBA; IEA
- HCRTR2 (hypocretin receptor 2): involved in, IEA
- SHANK3 (SH3 and multiple ankyrin repeat domains 3): involved in, IEA
- MYH16 (myosin heavy chain 16): involved in, IEA

Further genes annotated to more specific terms (192):
CCR5, SEMA4C, S1PR1, SEMA7A, GBF1, CTSG, PGF, A0A8I3S210, EPHA7, TAFA4, CCL5, PDGFB, COLEC10, VEGFC, EP300, BIN2, SEMA3F, FLT1, A0A8I3S2K6, CCL7, NRG3, PLXNA4, CXCL17, CKLF, CORO1C,
MSMP, ACKR4, DEFB114, SRP54, ITGAV, PTPRJ, SCG2, MIF, SEMA4D, CXADR, CCR3, NPPC, HSD3B7, CXCR6, CCL16, CCR9, GNA14, XCR1, SEMA6C, A0A8I3MUT0, SEMA4F, CX3CL1, PIP5K1A, RXFP3, BDKRB1,
CXCR3, CCL8, PLXNA3, RAB13, GPR25, ITGB2, CCL26, C5AR2, EPHA2, APOA1, PTAFR, FFAR2, CCR2, CMTM1, CCL19, NRG1, CCL20, RAC1, MET, HBEGF, C5AR1, EPHB1, IGFALS, CXCR5, ELMO3,
LGALS3, BDKRB2, BMP4, AGTR2, CCR1, HOXB9, CCL3, ADGRE2, PIKFYVE, SLC12A2, CORO1A, CCR7, HGF, CCL2, LOC119879418, GAS6, CCL24, RAC3, CCR10, EDNRB, JAML, SEMA3G, CCL21, CMKLR1, OR10J5,
SEMA3D, SEMA3E, CBD103, LOC119881359, SLAMF8, CX3CR1, CCL22, VEGFD, PDGFRA, GPR183, ANXA1, FCER1G, ARHGEF16, CXCR2, CCR4, SEMA6A, SEMA6B, PTPRO, A0A8I3SA57, DEFB109B, DEFB4A, RHOG, ALOX5, CXCL13, SEMA4G,
VEGFB, CCL23, PLEC, SEMA3C, CCL13, SLIT1, SEMA5B, FGF10, AGTR1, CCR6, CXCL11, PTGDR2, CXCL14, NTN1, FER, ALKBH1, TREM1, SEMA4A, DOCK4, CCL25, WNT5A, C3AR1, LOC111093726, LEF1, ANGPT1,
ARRB2, SEMA4B, PLCB2, CXCL8, FLRT2, DEFB110, SEMA6D, IL16, CXCR4, CXCL12, VEGFA, LPAR1, SEMA3B, EGR3, SEMA5A, CCL4, FLRT3, CCL17, CXCL16, RAC2, SEMA3A, PDGFRB, CCL14, FES, SLIT2,
S100A9, SYK, CCL1, PRKCD, LOC480601, GPR15LG, CCL28, ACKR3, PPBP, KIT, NTF3, CXCL10, HMGB2, CCRL2, LOC106557449, SLIT3, A0A8I3N5L4
